COMPARTMENTS Curated Protein Localization Evidence Scores
Organism: Homo sapiens
Source: Harmonizome
protein subcellular localization evidence scores by manual literature curation

integrin alphav-beta8 complex: ITGAV, ITGB8
  An integrin complex that comprises one alphav subunit and one beta8 subunit. (Gene Ontology, GO_0034686)
i-kappab/nf-kappab complex: BCL3, NFKB2, NFKB1, NFKBIA
  A protein complex containing an inhibitory-kappaB (I-kappaB/IKB) protein and one or more copies of an NF-kappaB protein. In the resting state, NF-kappaB dimers are bound to I-kappaB proteins, sequestering NF-kappaB in the cytoplasm. (Gene Ontology, GO_0033256)
cul5-ring ubiquitin ligase complex: RBX1, RNF7, CUL5, ELOB, ASB4, ASB2
  A ubiquitin ligase complex in which a cullin from the Cul5 subfamily and a RING domain protein form the catalytic core; substrate specificity is conferred by an elongin-BC adaptor and a SOCS/BC box protein. (Gene Ontology, GO_0031466)
protein c inhibitor-coagulation factor xi complex: SERPINA5
  A heterodimeric protein complex that contains protein C inhibitor (SERPINA5) and coagulation factor XI (F11); formation of the complex inhibits the serine protease activity of coagulation factor XI. (Gene Ontology, GO_0097183)
natc complex: NAA38, NAA35, NAA30
  A conserved complex that catalyzes the transfer of an acetyl group to the N-terminal residue of a protein acceptor molecule that has a Met-Ile, Met-Leu, Met-Trp, or Met-Phe N-terminus. In Saccharomyces the complex includes Mak3p, Mak10p, and Mak31p. (Gene Ontology, GO_0031417)
alphav-beta3 integrin-igf-1-igf1r complex: ITGAV
  A protein complex that consists of an alphav-beta3 integrin complex bound to insulin-like growth factor-1 (IGF-1) and type I insulin-like growth factor receptor (IGF1R). IGF1R is a heterotetramer that consists of two alpha-subunits and two beta-subunits. (Gene Ontology, GO_0035867)
core tfiih complex: GTF2H3, GTF2H2, GTF2H1, GTF2H5, GTF2H4, GTF2H2C
  The 7 subunit core of TFIIH that is a part of either the general transcription factor holo-TFIIH or the nucleotide-excision repair factor 3 complex. In S. cerevisiae/humans the complex is composed of: Ssl2/XPB, Tfb1/p62, Tfb2/p52, Ssl1/p44, Tfb4/p34, Tfb5/p8 and Rad3/XPD. (Gene Ontology, GO_0000439)
flemming body: CHMP4C, OR2A4
  A cell part that is the central region of the midbody characterized by a gap in alpha-tubulin staining. It is a dense structure of antiparallel microtubules from the central spindle in the middle of the intercellular bridge. (Gene Ontology, GO_0090543)
dna polymerase processivity factor complex: PCNA
  A protein complex which is capable of increasing the processivity of nucleotide polymerization by DNA polymerase as a part of DNA replication. (Gene Ontology, GO_0044796)
junctional membrane complex: JPH1, TRDN, JPH2, JPH3, RYR1, RYR3
  Complex formed in muscle cells between the membrane of the sarcoplasmic reticulum and invaginations of the plasma membrane (T-tubules). (Gene Ontology, GO_0030314)
integrin alpha10-beta1 complex: ITGB1, ITGA10
  An integrin complex that comprises one alpha10 subunit and one beta1 subunit. (Gene Ontology, GO_0034680)
transcription factor tfiie complex: GTF2E2
  A transcription factor which in humans consists of a complex of two alpha and two beta chains. Recruits TFIIH to the initiation complex and helps activate both RNA polymerase II and TFIIH. (Gene Ontology, GO_0005673)
smooth muscle contractile fiber: IDO1, NPNT, MYH11, ACTA2
  The contractile fiber of smooth muscle cells. (Gene Ontology, GO_0030485)
zeta dna polymerase complex: MAD2L2, REV3L
  A heterodimeric DNA polymerase complex that catalyzes error-prone DNA synthesis in contexts such as translesion synthesis and double-stranded break repair. First characterized in Saccharomyces, in which the subunits are Rev3p and Rev7p; a third protein, Rev1p, is often associated with the polymerase dimer. (Gene Ontology, GO_0016035)
ribonuclease h2 complex: RNASEH2A, RNASEH2C, RNASEH2B
  A protein complex that possesses ribonuclease H activity, in which the catalytic subunit is a member of the RNase H2 (or HII) class. For example, in Saccharomyces the complex contains Rnh201p, Rnh202p and Rnh203p. (Gene Ontology, GO_0032299)
pyruvate dehydrogenase complex: PDHA1, PDHB, DLAT, PDK2
  Complex that carries out the oxidative decarboxylation of pyruvate to form acetyl-CoA; comprises subunits possessing three catalytic activities: pyruvate dehydrogenase (E1), dihydrolipoamide S-acetyltransferase (E2), and dihydrolipoamide dehydrogenase (E3). (Gene Ontology, GO_0045254)
mitochondrial respiratory chain complex iv: COXFA4, COX4I2, COX6A1, COX6A2
  A protein complex located in the mitochondrial inner membrane that forms part of the mitochondrial respiratory chain. Contains the 13 polypeptide subunits of cytochrome c oxidase, including cytochrome a and cytochrome a3. Catalyzes the oxidation of reduced cytochrome c by dioxygen (O2). (Gene Ontology, GO_0005751)
laminin-3 complex: LAMB2, LAMA1
  A laminin complex composed of alpha1, beta2 and gamma1 polypeptide chains. (Gene Ontology, GO_0005608)
caax-protein geranylgeranyltransferase complex: PGGT1B, FNTA
  A heterodimeric enzyme, composed of an alpha and a beta subunit. Participates in the post-translational C-terminal modification of several small GTPases, allowing their targeting to the membrane. (Gene Ontology, GO_0005953)
transcription factor tfiia complex: TBPL1, GTF2A1, GTF2A2, TBP, GTF2A1L
  A component of the transcription machinery of RNA Polymerase II. In humans, TFIIA is a heterotrimer composed of an alpha (P35), beta (P19) and gamma subunits (P12). (Gene Ontology, GO_0005672)
ccaat-binding factor complex: NFYC, NFYB, NFYA, ING2
  A heteromeric transcription factor complex that binds to the CCAAT-box upstream of promoters; in Saccharomyces it activates the transcription of genes in response to growth in a nonfermentable carbon source; consists of four known subunits: HAP2, HAP3, HAP4 and HAP5. (Gene Ontology, GO_0016602)
alpha dna polymerase:primase complex: POLA1, MCM3, POLA2
  A complex of four polypeptides, comprising large and small DNA polymerase alpha subunits and two primase subunits, which catalyzes the synthesis of an RNA primer on the lagging strand of replicating DNA; the smaller of the two primase subunits alone can catalyze oligoribonucleotide synthesis. (Gene Ontology, GO_0005658)
succinate dehydrogenase complex: SDHA, SDHC, SDHB, SDHD
  A multimeric complex which consists of flavoprotein (subunit A ; InterPro:IPR003952), iron-sulfur protein (subunit B) and membrane-bound cytochrome b560 (subunit C; InterPro:IPR000701). In some Archaea, the membrane-bound subunits (C or C and D) do not necessarily contain heme. Membrane-bound subunits can bind or react with quinones. (Gene Ontology, GO_0045281)
nuclear meiotic cohesin complex: RAD21L1, REC8, RAD21, SMC1B, STAG3, SMC3
  A cohesin complex that mediates sister chromatid cohesion in the nucleus during meiosis; has a subunit composition distinct from that of the meiotic cohesin complex. (Gene Ontology, GO_0034991)
chromaffin granule: SYT1, DBH
  Specialized secretory vesicle found in the cells of adrenal glands and various other organs, which is concerned with the synthesis, storage, metabolism, and secretion of epinephrine and norepinephrine. (Gene Ontology, GO_0042583)
intrinsic component of cell outer membrane: SGMS2
  The component of the cell outer membrane consisting of gene products and protein complexes that have some covalently attached part (e.g. peptide sequence or GPI anchor), which spans or is embedded in one or both leaflets of the membrane. (Gene Ontology, GO_0031230)
telomerase holoenzyme complex: PTGES3, DKC1, WRAP53, TERT, TEP1, SMG6
  Telomerase is a ribonucleoprotein enzyme complex, with a minimal catalytic core composed of a catalytic reverse transcriptase subunit and an RNA subunit that provides the template for telomeric DNA addition. In vivo, the holoenzyme complex often contains additional subunits. (Gene Ontology, GO_0005697)
ric1-rgp1 guanyl-nucleotide exchange factor complex: RGP1, RIC1
  A protein complex that acts as a nucleotide exchange factor for the GTPase Ypt6p, and is required for fusion of endosome-derived vesicles with the Golgi. (Gene Ontology, GO_0034066)
endolysosome membrane: TLR3, TLR7, TLR8, TLR9
  The lipid bilayer surrounding an endolysosome. An endolysosome is a transient hybrid organelle formed by fusion of a late endosome with a lysosome. (Gene Ontology, GO_0036020)
host intracellular membrane-bounded organelle: BICD1, TMEM229A
  Organized structure of distinctive morphology and function, as found in host cells, bounded by a single or double lipid bilayer membrane and occurring within the cell. Includes the nucleus, mitochondria, plastids, vacuoles, and vesicles. Excludes the plasma membrane. The host is defined as the larger of the organisms involved in a symbiotic interaction. (Gene Ontology, GO_0033648)
